Organism: Sus scrofa
Source: Gene Ontology annotations
Aspect: biological process
Evidence codes: IBA biological aspect of ancestor; IEA electronic annotation; ISS sequence or structural similarity

Genes annotated directly (2):
- CHI3L1 (chitinase 3 like 1): involved in, IEA; ISS
- UBD (ubiquitin D): involved in, IEA; IBA

Genes annotated directly: involved in, IEA (15):
TRIM32, CXCL16, TNFRSF11A, ADIPOQ, GCH1, MAP2K7, SLC22A5, SMPD1, NUB1, ADAM9, SPHK1, ADAM10, JAK2, YTHDC2, RIPK1

Further genes annotated to more specific terms (66):
ARHGEF18 ADAM17 DAB2IP BAG4 IKBKB TXNDC17 CHUK TNF ARHGEF28 NSMAF STAT1 CACTIN F1SCI4 CIB1 BRCA1 GBA1 FAS HAS2 PTK2B TNFSF11 LOC100622590 TNFRSF13C ARHGEF2 GBP1 TRAF1
TIFA GPER1 A0A287BEA6 TNFRSF18 DCSTAMP TRAF6 TNFSF18 CXCL8 CD70 BIRC2 CRHBP PLVAP TNFRSF1A RRAGA NOL4L TRADD TNFRSF4 CARD14 NFE2L2 ADAMTS12 RELA TNFRSF17 ADAMTS7 ST18 SFRP1
HYAL2 TRAF2 TRAF3 FOXO3 NFKBIA NFKB1 GATA3 NR1D1 TRAF5 TNFRSF1B NKX3-1 GSDME CCL2 OCSTAMP HYAL1 ASAH1

GO term: response to tumor necrosis factor
Any process that results in a change in state or activity of a cell or an organism (in terms of movement, secretion, enzyme production, gene expression, etc.) as a result of a tumor necrosis factor stimulus.
Identifier: GO:0034612
Synonyms: response to TNF
Parent terms: is a response to cytokine
Child terms with annotated genes: cellular response to tumor necrosis factor (70)
